Organism: Homo sapiens
Source: MSigDB 2026.2.Hs, GO biological process

Members (9):
- ALDOB (aldolase, fructose-bisphosphate B)
- HNF1A (HNF1 homeobox A)
- ME1 (malic enzyme 1)
- ME2 (malic enzyme 2)
- MLST8 (MTOR associated protein MLST8)
- MTOR (mechanistic target of rapamycin kinase)
- RPTOR (regulatory associated protein of MTOR complex 1)
- TIGAR (TP53 induced glycolysis regulatory phosphatase)
- TP53 (tumor protein p53)

Gene set: GOBP_REGULATION_OF_NADP_METABOLIC_PROCESS
regulation of NADP metabolic process
Exact source: GO:1902031
